# Highly expressed in Mesenchymal stem cell derived liver

Organism: Homo sapiens
Source: miEAA, Cellular miRNAome Highly expressed mature

microRNAs (15):
hsa-let-7a-5p, hsa-let-7f-5p, hsa-miR-100-5p, hsa-miR-10a-5p, hsa-miR-125a-5p, hsa-miR-127-3p, hsa-miR-143-3p, hsa-miR-191-5p, hsa-miR-21-5p, hsa-miR-22-3p, hsa-miR-26a-5p, hsa-miR-27a-3p, hsa-miR-30a-5p, hsa-miR-92a-3p, hsa-miR-99b-5p
